# Naegeli-Franceschetti-Jadassohn syndrome

Organism: Homo sapiens
Source: Orphanet rare diseases and associated genes

A rare ectodermal dysplasia characterized by adermatoglyphia (absence of fingerprints), reticular cutaneous hyperpigmentation, hypohidrosis, nail dystrophy, tooth enamel defects, and moderate hyperkeratosis of the palms and soles.

Associated genes (1):
- KRT14 (keratin 14): disease-causing germline mutation(s)

Identifier: ORPHA:69087
Parent terms: is a Ectodermal dysplasia syndrome; is a Autosomal dominant disease with diffuse palmoplantar keratoderma as a major feature; is a Genetic hyperpigmentation of the skin; is a Hyperpigmentation of the skin
